# brexanolone catabolic process

Organism: Homo sapiens
Source: Gene Ontology annotations
Aspect: biological process
Evidence codes: IDA direct assay

The chemical reactions and pathways resulting in the breakdown of brexanolone.

Genes annotated directly (1):
- HSD17B6 (hydroxysteroid 17-beta dehydrogenase 6): involved in, IDA PMID:10896656; IDA PMID:11360992

Identifier: GO:0062175
Synonyms: allopregnanolone breakdown; allopregnanolone catabolic process; allopregnanolone catabolism; allopregnanolone degradation; allotetrahydroprogesterone breakdown; allotetrahydroprogesterone catabolic process
Parent terms: is a steroid catabolic process; is a ketone catabolic process; is a brexanolone metabolic process
